Organism: Mus musculus
Source: Alliance of Genome Resources curated wild-type expression
Aspect: anatomical structure

Genes expressed here (5):
- Mpl (Mpl proto-oncogene, thrombopoietin receptor): (TS28, immunohistochemistry) PMID:20667107; (TS26, immunohistochemistry) PMID:20667107; 1 more
- Mrap (melanocortin 2 receptor accessory protein): (TS20, RNA in situ) PMID:12036298
- S1pr1 (sphingosine-1-phosphate receptor 1): (TS20, RNA in situ) PMID:18924241
- Wnt3 (WNT family member 3): (TS20, RNA in situ) PMID:2001840
- Wnt3a (WNT family member 3A): (TS20, RNA in situ) PMID:2001840

Further genes annotated to more specific terms (88):
- Acaa2 (acetyl-CoA acyltransferase 2)
- Agbl4 (ATP/GTP binding protein-like 4)
- Ak9 (adenylate kinase 9)
- Amer1 (APC membrane recruitment 1)
- Amer2 (APC membrane recruitment 2)
- Amer3 (APC membrane recruitment 3)
- Apod (apolipoprotein D)
- Arf6 (ARF GTPase 6)
- Atp1b1 (ATPase, Na+/K+ transporting, beta 1 polypeptide)
- Baiap2l1 (BAI1-associated protein 2-like 1)
- Bphl (biphenyl hydrolase like)
- Brme1 (break repair meiotic recombinase recruitment factor 1)
- Ccdc180 (coiled-coil domain containing 180)
- Ccn4 (cellular communication network factor 4)
- Ccno (cyclin O)
- Cdc45 (cell division cycle 45)
- Clec14a (C-type lectin domain family 14, member a)
- Col8a1 (collagen, type VIII, alpha 1)
- Cpt1a (carnitine palmitoyltransferase 1a, liver)
- Cxcr2 (C-X-C motif chemokine receptor 2)
- Cyb561 (cytochrome b-561)
- Dag1 (dystroglycan 1)
- Dnah6 (dynein, axonemal, heavy chain 6)
- Dnai4 (dynein axonemal intermediate chain 4)
- Dnaja4 (DnaJ heat shock protein family (Hsp40) member A4)
- Dnali1 (dynein, axonemal, light intermediate polypeptide 1)
- Dtl (denticleless E3 ubiquitin protein ligase)
- Dtna (dystrobrevin alpha)
- Ecm2 (extracellular matrix protein 2, female organ and adipocyte specific)
- Efhc1 (EF-hand domain (C-terminal) containing 1)
- Enpp2 (ectonucleotide pyrophosphatase/phosphodiesterase 2)
- Epb41l4a (erythrocyte membrane protein band 4.1 like 4a)
- Fam161a (family with sequence similarity 161, member A)
- Fam167a (family with sequence similarity 167, member A)
- Fam81a (family with sequence similarity 81, member A)
- Fat1 (FAT atypical cadherin 1)
- Firre (functional intergenic repeating RNA element)
- Fktn (fukutin)
- Fras1 (Fraser extracellular matrix complex subunit 1)
- Gpx7 (glutathione peroxidase 7)
- Hfe (homeostatic iron regulator)
- Hmgcs2 (3-hydroxy-3-methylglutaryl-Coenzyme A synthase 2)
- Hydin (HYDIN, axonemal central pair apparatus protein)
- Id1 (inhibitor of DNA binding 1, HLH protein)
- Igsf1 (immunoglobulin superfamily, member 1)
- Kank1 (KN motif and ankyrin repeat domains 1)
- Lrpap1 (low density lipoprotein receptor-related protein associated protein 1)
- Map3k19 (mitogen-activated protein kinase kinase kinase 19)
- Matn2 (matrilin 2)
- Mdfic (MyoD family inhibitor domain containing)
- Mib2 (mindbomb E3 ubiquitin protein ligase 2)
- Mllt3 (myeloid/lymphoid or mixed-lineage leukemia; translocated to, 3)
- Mrps6 (mitochondrial ribosomal protein S6)
- Mxd3 (Max dimerization protein 3)
- Myo7a (myosin VIIA)
- Ndrg2 (N-myc downstream regulated gene 2)
- Nek5 (NIMA (never in mitosis gene a)-related expressed kinase 5)
- Notch2 (notch 2)
- Npr3 (natriuretic peptide receptor 3)
- Nr2f2 (nuclear receptor subfamily 2, group F, member 2)
- Pbxip1 (pre B cell leukemia transcription factor interacting protein 1)
- Pcp4l1 (Purkinje cell protein 4-like 1)
- Pde6c (phosphodiesterase 6C, cGMP specific, cone, alpha prime)
- Phactr2 (phosphatase and actin regulator 2)
- Plekha4 (pleckstrin homology domain containing A4)
- Plxnb2 (plexin B2)
- Prkci (protein kinase C, iota)
- Psd2 (pleckstrin and Sec7 domain containing 2)
- Sgk1 (serum/glucocorticoid regulated kinase 1)
- Slc16a9 (solute carrier family 16 (monocarboxylic acid transporters), member 9)
- Slc31a1 (solute carrier family 31, member 1)
- Slc39a12 (solute carrier family 39 (zinc transporter), member 12)
- Slc4a10 (solute carrier family 4, sodium bicarbonate cotransporter-like, member 10)
- Slc6a15 (solute carrier family 6 (neurotransmitter transporter), member 15)
- Slco1a4 (solute carrier organic anion transporter family, member 1a4)
- Slco1a5 (solute carrier organic anion transporter family, member 1a5)
- Spint2 (serine protease inhibitor, Kunitz type 2)
- Tctn3 (tectonic family member 3)
- Tekt1 (tektin 1)
- Tgfbr3 (transforming growth factor, beta receptor III)
- Tmem138 (transmembrane protein 138)
- Tpd52l1 (tumor protein D52-like 1)
- Trp73 (transformation related protein 73)
- Ttll5 (tubulin tyrosine ligase-like family, member 5)
- Ugt1a7c (UDP glucuronosyltransferase 1 family, polypeptide A7C)
- Vhl (von Hippel-Lindau tumor suppressor)
- Wdpcp (WD repeat containing planar cell polarity effector)
- Wls (wntless WNT ligand secretion mediator)

Structure: medulla oblongata roof
Identifier: EMAPA:17562
Parent terms: part of medulla oblongata
Child terms with annotated genes: medulla oblongata part of 4th ventricle choroid plexus (88)
